Organism: Sus scrofa
Source: Gene Ontology annotations
Aspect: biological process
Evidence codes: IBA biological aspect of ancestor

Genes annotated directly (2):
- NUP160 (nucleoporin 160): involved in, IBA
- NUP98 (nucleoporin 98 and 96 precursor): involved in, IBA

Further genes annotated to more specific terms (5):
- FBXO47 (F-box protein 47)
- MAJIN (membrane anchored junction protein)
- SUN1 (Sad1 and UNC84 domain containing 1)
- TERB1 (telomere repeat binding bouquet formation protein 1)
- TERB2 (telomere repeat binding bouquet formation protein 2)

GO term: telomere tethering at nuclear periphery
The process in which a telomere is maintained in a specific location at the nuclear periphery.
Identifier: GO:0034398
Parent terms: is a telomere localization
Child terms with annotated genes: meiotic telomere tethering at nuclear periphery (5)
